Organism: Mus musculus
Source: Mouse Genome Informatics, Mammalian Phenotype annotations of single-gene genotypes

Genes whose perturbation gives this phenotype (1):
- Trp53 (transformation related protein 53): Trp53<bhy>/Trp53<+>

Phenotype: increased teratocarcinoma incidence
greater than the expected number of a mixed germ cell neoplasm contaning elements of embryonal carcinoma and teratoma, occurring in a specific population in a given time period
Identifier: MP:0010349
Parent terms: is a increased carcinoma incidence; is a increased teratoma incidence
